MIR103A1 (Homo sapiens): relations recorded in curated interaction databases

MIR103A1 interacts with AGO2 (BioGRID) [PMID 29955039].